Organism: Homo sapiens
Source: Enrichr library ProteomicsDB 2020
Set type: proteins with high abundance in a cell line or tissue by mass spectrometry
Resource: https://www.proteomicsdb.org/

Genes (296):
MANSC4, ANP32B, COX5A, SYNGR2, MAPRE3, TRAP1, RNF5, GTSF1, CRKL, MTPN, IPO11, SNCG, WARS1, PPP1CA, RANBP1, PFDN2, RPL38, MPP2, MANSC1, AARS1, DUT, SNX12, KDM6A, RAN, CLIC1,
FBXO38, NDEL1, GOLGA7, TNRC6C, ZBTB2, RO60, CSPP1, MICALL2, OIP5, ODF2, ARHGAP39, PLCD1, RTN1, REST, TARS1, FAAH2, GZF1, SFPQ, PDCD6IP, GSTP1, SND1, STIP1, PPIL2, FBXO11, MPP1,
KRTCAP2, TCHH, METTL5, NAA35, AK2, VMA21, USP40, BARD1, CAPZA1, PLXNA2, RAB27A, MPV17L2, FERMT3, AHDC1, HDDC2, PROX1, CA8, EIF4B, POP1, PPA1, EEF2, PRMT3, PA2G4, BCOR, CDK1,
NUDT21, STMN1, POLR3H, NUDT4, LMTK2, TNRC18, APRT, FHL3, RNF138, VAMP8, NUDT5, MDH1, PRDX6, TTC4, SLC25A16, DHRS11, REEP6, ALKBH4, HSPA8, TRIP13, THUMPD3, ITGB8, MINK1, ASNS, LATS1,
ANP32E, CYCS, ACOT13, SARS1, PITHD1, FAAP100, GAPVD1, ANTXR2, FUBP1, EIF2B1, TPCN1, PKLR, RSBN1L, LARP6, OXNAD1, U2AF1, SET, NASP, HAPLN1, PSMG3, TUSC3, TRERF1, GALNT5, TTC13, ADH6,
VAPA, ISYNA1, FHIP2B, HAT1, EVI5, SLIRP, GTF2IRD1, POLI, PHF21A, PSME3, MTCH2, NUDC, RBFA, NRDC, METTL1, ADAT1, PEX26, FASTKD3, SESN2, CDC45, MOCS2, AK6, FCER1G, PSMD5, SIK2,
UBAC1, IRAG1, NAA15, CACYBP, SLC25A1, FZD6, MPC1, RMI2, UCK2, UAP1, CASZ1, HNRNPLL, TMEM33, CLNS1A, SDF2L1, UQCC6, SNX14, MSH5, PAFAH1B3, ANK1, TPM3, DNAJA4, AKAP13, NEDD8, PPP2R1B,
SKA1, LSM3, ATIC, RDH13, NTMT1, C9orf43, LDHB, ENO1, RILP, NACA, TIMM50, CMBL, PPIH, RCC2, SNAP29, MTHFR, UBE2K, ISOC1, GRPEL2, STXBP5, PPAT, ARL15, TNPO3, PRMT7, HSP90AA1,
LYST, RHOG, GSTO1, MAGOHB, SNX3, SLC25A21, PUS7, SRM, SHPRH, DMD, EPC1, GLO1, YWHAG, EIF4H, SAMSN1, PCMT1, UBE2A, RAB39A, CALB1, PCBP1, UBE2D3, TBCA, HMBS, XPO1, MTNAP1,
UBE2V1, CSNK2B, UBE2L3, SENP6, PPM1F, PARK7, DHRS3, SPC25, ESYT1, HMGB2, STAT5B, VDAC2, TXNDC17, SBDS, TTC31, AASDHPPT, CCDC102A, TTC21B, EPB41, GMPS, SREBF2, PAK2, RGL2, PICALM, SUPT6H,
PHF12, SEL1L3, YOD1, VARS1, GRB10, KHSRP, TRMT5, ETF1, TSN, MAPRE1, RAP2C, CPAP, CKB, NSUN6, TALDO1, CTU2, TOMM5, CBS, USP14, ACSM3, TATDN3, UBA2, GGPS1, CBFA2T2, STARD13,
HMMR, YARS1, TYMS, COMT, ACTBL2, TBX3, FSCN1, SNX9, ABCE1, ZHX1, PDCD10, GART, PAICS, SPN, EMP3, STAT5A, ALDH1A2, PGD, HSP90AB1, KPNB1, PIK3C2G

Gene set: Hematopoietic K-562 BTO:0000664 P001356
